Phenotype: Microcephalic sperm head
Species: Homo sapiens
Database: Human Phenotype Ontology gene annotations
Description: Decreased size of the head of sperm.
Identifier: HP:0032561
Synonyms: Small-head sperm
Parent terms: is a Abnormal sperm head morphology

Genes with this phenotype in their diseases (5):
- CFAP69 (cilia and flagella associated protein 69): spermatogenic failure 24 (OMIM:617959)
- CFAP91 (cilia and flagella associated protein 91): spermatogenic failure 51 (OMIM:619177, 6/6)
- IQCN (IQ motif containing N): spermatogenic failure 78 (OMIM:620170, 2/2)
- TTC29 (tetratricopeptide repeat domain 29): spermatogenic failure 42 (OMIM:618745)
- USP26 (ubiquitin specific peptidase 26): spermatogenic failure, X-linked, 6 (OMIM:301101, 2/2)
